# adenine/guanine mispair binding

Organism: Gallus gallus
Source: Gene Ontology annotations
Aspect: molecular function
Evidence codes: IBA biological aspect of ancestor

Binding to a double-stranded DNA region containing an A/G mispair.

Genes annotated directly (1):
- MUTYH (mutY DNA glycosylase): enables, IBA

Identifier: GO:0035485
Synonyms: A/G mispair binding; guanine-adenine mispair binding
Parent terms: is a mismatched DNA binding
